leukemia, myeloid; myeloid leukemia
Homo sapiens, Harmonizome dataset GAD Gene-Disease Associations

disease cluster belonging to disease group cancer (Genetic Association Database)

Set type: disease
Association: gene-disease associations curated from genetic association studies
Measurement: genetic association by data aggregation from genome-wide association and other genetic association studies

Genes (20):
APEX1 ATM CYP1A1 ERCC1 ERCC2 ERCC5 GSTM1 GSTP1 GSTT1 MDM2 MGMT NBN NQO1 PARP1 RAD50 TP53 WT1 XPA XRCC1 XRCC5
